Organism: Homo sapiens
Source: Enrichr library PFOCR Pathways 2023
Set type: genes read from a pathway figure of a published paper
Resource: https://pfocr.wikipathways.org/

Genes (11):
- CYP3A44
- CYP3A41A
- CYP3A5 (cytochrome P450 family 3 subfamily A member 5)
- CYP3A11
- CYP2B6 (cytochrome P450 family 2 subfamily B member 6)
- CYP2D6 (cytochrome P450 family 2 subfamily D member 6 (gene/pseudogene))
- CYP3A16
- CYP3A4 (cytochrome P450 family 3 subfamily A member 4)
- CYP2B10
- CYP3A41B
- CYP2C19 (cytochrome P450 family 2 subfamily C member 19)

Set: PMC2949659 F1
Study: PMC2949659
